Organism: Mus musculus
Source: Enrichr library JASPAR PWM Mouse 2025
Set type: genes with a predicted binding motif of a transcription factor near the promoter
Resource: https://jaspar.elixir.no/

Genes (2499):
A4galt, Aadacl4, Aamdc, Aar2, Aars2, Abca2, Abca8b, Abcb6, Abcc10, Abcc9, Abcd2, Abcf1, Abhd1, Abhd16a, Abhd16b, Acacb, Acad10, Acadsb, Acadvl, Acd, Ace2, Ackr1, Aco1, Acod1, Acot1,
Acox3, Acsf3, Acsl4, ACSM2B, Acta2, Actg2, Actl6a, Actn4, Actr10, Actrt2, Actrt3, Acvr2b, Acy3, Adam20, Adam21, Adam28, Adamdec1, Adamts4, Adamtsl1, Adamtsl2, Adar, Adat3, Adck1, Adck2, Adcy10,
Adcy5, Adcy8, Adgb, Adgrf1, Adgrf5, Adgrg4, ADH6, Adissp, Adm2, Adora2b, Adprs, Adra2a, Adrb3, Adrm1, Adss1, Aebp1, Agbl3, Agk, Agr2, Agtr1a, Agtr2, Agtrap, Agxt, Ahcy, Ahdc1,
Aida, Aifm2, Ajm1, Ak1, Ak9, Akap10, Aknad1, Akr1b1, Akr1b10, Akt2, Aldh18a1, Aldh1a1, Aldh3a1, Aldh3b1, Aldh3b2, Aldh4a1, Aldh7a1, Alg8, Alox12b, Alpk2, ALPP, Als2, Alx1, Alyref, Amh,
Amigo1, Amn, Amotl1, Amt, Anapc15, Ang, Angpt4, Angptl8, Ankef1, Ankle1, Ankrd1, Ankrd13c, Ankrd33, Ankrd37, Ankrd40, Ankrd53, Ankrd61, Ankrd65, Ankrd66, Ano3, Ano7, Antxr2, Anxa1, Anxa9, Aoc1,
Ap3s1, Ap4e1, Apba1, Apbb1ip, Apcs, Aph1b, Apobec1, Apobec2, Apobec4, Apod, Apol7a, Aprt, AQP12B, Aqp4, Areg, Arfgef3, Arhgap17, Arhgap39, Arhgap44, Arhgap9, Arhgdib, Arhgef10l, Arhgef16, Arhgef19, Arhgef28,
Arid4a, Arid4b, Arl6ip5, Armc2, Armc3, Armc5, Armc6, Armcx1, ARMCX5-GPRASP2, Armh1, Armh2, Arpc5l, Artn, Asah1, Asb10, Asb13, Asb9, Asdurf, Ash2l, Asic4, Asns, Ass1, Aste1, Astl, Atat1,
Atf3, Atg12, Atg14, Atg3, Atg4b, Atg4c, Atp1b2, Atp1b3, Atp4a, Atp4b, ATP5MGL, Atp5mk, Atp6v1f, Atp7a, Atp8a2, Aup1, Avpi1, Avpr1a, Avpr1b, Awat1, Axin2, Azin2, B3galt2, B3galt4, B3galt9,
B3gat3, B3gnt8, B4galnt2, B9d2, Babam2, Baz2a, Bbox1, Bbs10, Bcam, Bcas1, Bcl10, Bcl11b, Bcl2a1a, Bcl2l13, Bclaf1, Bclaf3, Bcr, Bcs1l, Bdkrb2, Bend5, Bfsp2, Bhlha15, Bhmt, Bin2, Birc3,
Blcap, Blk, Bmerb1, Bmx, Borcs5, Bpifa3, Bpnt1, Brcc3, Brip1, Brms1l, Brsk2, Bsnd, Bspry, Btbd17, Btla, Btn1a1, BTN3A1, Bub1b, BUB1B-PAK6, Bzw2, C1d, C1qtnf1, C1qtnf3, C1ra, C2cd4c,
C2cd4d, C4a, C5ar2, Ca5a, Ca5b, Ca9, Caap1, Cabcoco1, Cabp4, Cacna1c, Cacna1d, Cacna2d4, Cacng1, Cacng3, Cacul1, Calcoco1, Calcoco2, Calhm1, Calhm2, Calhm4, CALML5, Camk2g, Camkmt, Caml, Capn10,
Capn13, Capn3, Capn8, Capns1, Capns2, Capza3, Capzb, Card14, Card6, Carhsp1, Ca3, Casp9, Catsper1, Cav3, Cavin3, Cbr1, Cbr3, Cby2, Cby3, Ccdc149, Ccdc150, Ccdc154, Ccdc157, Ccdc170, Ccdc175,
Ccdc179, Ccdc188, Ccdc192, Ccdc39, Ccdc71l, Ccdc89, Ccdc91, Ccdc9b, Ccer2, Ccin, CCL21, Ccl27a, Ccl28, Ccl7, Ccl8, Ccn5, Ccn6, Ccnb1, Ccni, Ccnl2, Ccr1, Ccr2, Ccr5, Ccrl2, Cd160,
Cd180, Cd200r1, Cd209a, Cd27, Cd2ap, Cd300c, Cd300lf, Cd37, Cd48, Cd53, Cd79b, Cd86, Cd99l2, Cdc34, Cdc5l, Cdca8, Cdh17, Cdh23, Cdhr2, Cdhr5, Cdk14, Cdk2ap1, Cdk5rap1, Cdk7, Cdk8,
Cdkn2c, Cdpf1, Cdrt4, Cdt1, Ceacam18, Ceacam20, CEACAM21, Cebpd, Cebpe, Cecr2, Cel, Cela2a, Cela3a, Cenpe, Cenpt, Cep131, Cep350, Cep41, Cep44, Cep85l, Cerkl, Cers4, Ces1g, CES2, Cfap107,
Cfap251, Cfap298, Chac1, Chaf1b, Chchd2l2, Chd6, Chdh, Chek1, Chfr, Chga, Chia1, Chid1, Chit1, Chlsn, Chodl, Chrm5, Chrna1, Chrna10, Chrna5, Chrnd, Chst4, Chuk, Cib3, Cidea, Ciita,
Cilp, Cimip2a, Cimip7, Cinp, Cipc, Cirbp, Cisd1, Cisd3, Ckap2, Ckap5, Cks1b, Clca2, CLCA4, Clcn1, Clcn3, Clcn4, Clcnka, Cldn20, CLDN34, Cldn9, Clec10a, Clec12a, Clec14a, Clec2d, Clec3b,
CLEC4C, Clic5, Clpb, Clpsl2, Clrn1, Cltrn, Cmklr1, Cmtm1, Cmtm3, Cnbd2, Cnfn, Cnga1, Cnksr3, Cnnm3, Cnot3, Cnot7, Cntn1, Coasy, Cog7, Col15a1, Col4a1, Col4a2, Col6a5, Col9a1, Colec10,
Colec11, Comp, Cops3, Copz1, Cort, Cox10, Cox5b, Coxfa4l2, Cpa1, Cpa6, CPHXL, Cplx1, Cpne4, Crabp1, Cracr2b, Crat, Crb1, Crbn, Creb3l3, Crip3, Crisp3, Crkl, Crnn, Crtac1, Crybb3,
Crym, Cs, Csgalnact1, Csgalnact2, Cspg5, Cst8, Csta1, CT45A10, CTAG1B, CTAGE9, Ctnna2, Ctnnb1, Ctns, Ctrb1, Ctrl, Ctso, Ctsw, Ctxn3, Cubn, Cuedc1, Cul1, Cul4b, Cul9, Cuzd1, Cwc22,
Cxcl3, Cxxc1, Cxxc5, Cybb, Cybrd1, Cyld, Cyp26a1, CYP2J2, Cyp39a1, CYP3A5, CYP4F12, CYP4F2, CYP4F22, CYP4F8, Cyp8b1, Dach1, Daglb, Daw1, Dcaf1, Dcaf15, Dcdc2b, Dclre1a, Dclre1b, Dctd, Dctn5,
Dcun1d1, Ddit3, Ddn, Ddx18, Ddx39a, Ddx60, Deaf1, Dedd2, Defa6, DEFB130B, Defb36, DEFB4B, Dennd1a, Dennd6a, Depdc1b, Depp1, Dgat2, Dgka, Dhrs2, DHRS4L2, Dhrs7, Diaph2, Dido1, Dis3l2, Dkc1,
Dkk4, Dlc1, Dlx6, Dmac1, Dmrta1, Dmtf1, Dmwd, Dnaaf10, Dnaaf3, Dnah2, Dnah3, DNAH7, Dnajb14, Dnajc1, Dnajc10, Dnajc12, Dnajc17, Dnajc22, Dnajc5, Dnajc6, Dnajc9, Dnal4, Dnase1l3, Dnhd1, Dnm3,
Dnmt3b, Dnpep, Dntt, Dock4, Dock6, Dok3, Dok6, Dpcd, Dpep2, Dpep3, Dph1, Dph6, Dpp10, Dpp3, Dppa5a, Dpt, Dpy19l3, Drc11, Drd2, Drd3, Dsc3, Dscaml1, Dsg1a, Dsn1, Dspp,
Dtd1, Dtwd1, Dtymk, Duoxa1, Dus3l, Dusp12, Dusp19, Dusp21, Dusp28, Dut, Dynlrb2, DYNLT1, DYNLT2, Dynlt5, Dytn, Ear3, Echdc3, Eda, Eda2r, Edaradd, Eddm13, Eddm3b, Edf1, Ednrb, Efcab12,
Efcab8, Efhc1, Efhc2, Egfl7, Ehhadh, Eif1ax, Eif2ak1, Eif2b1, Eif3d, Eif4a2, Eif4a3, Eif4ebp3, Eif4g1, Eif6, Elac1, Elmod1, Elmod2, Elof1, Elp4, Elp6, Emb, Eme2, Eml6, Endou, Eng,
Eno1, Enpp5, Entpd1, Entpd4, Entpd8, Ep300, Epb41l3, Epb42, Epg5, Epha6, Eprs1, Eps8l2, Eral1, Erc2, Ercc3, Ercc5, Ergic2, Erh, Erich3, Erich4, Erich5, Erlin2, Erln, Ermard, ERVFRD-1,
Esco1, Esf1, Eva1a, Eva1c, Evi5, Exoc3l, Exosc6, Exosc9, Eya1, F13a1, F2rl3, F8, Fa2h, Fabp1, Fabp9, Fadd, Faim, Fam110a, Fam110d, Fam111a, Fam124b, Fam13c, Fam167a, Fam174a, Fam177a,
Fam184b, Fam186a, Fam219b, Fam227b, Fam229a, FAM236B, Fam240a, Fam240b, Fam3d, Fam50b, FAM72D, Fam81b, Fam89b, FAM90A19, FAM9B, Fancm, Fank1, Fasn, Fastkd1, Fat3, Fate1, Fbf1, Fbl, Fblim1, Fbln5,
Fbp1, Fbxl12, Fbxl2, Fbxl22, Fbxl5, Fbxo17, Fbxo27, Fbxo40, Fbxo47, Fbxo8, Fbxw10, Fbxw20, Fcer1a, Fdft1, Fem1c, Ferd3l, Fermt1, Fetub, Ffar2, Fgf16, Fgf17, Fgf18, Fgfbp3, Fgfr3, Fign,
Filip1l, Fjx1, Fkbpl, Flt4, Fmn1, Fmo4, Fn1, Fndc4, Foxd2, Foxk1, Foxn1, Fpgs, Fpr1, Fpr2, Frat1, Frem3, Frmd4b, Frmpd2, Fscb, Fshb, Fstl3, Fundc2, Fut1, Fut4, Fuz,
FXYD6-FXYD2, Fyb2, Fyco1, Fyttd1, Fzd4, Fzd6, G6pc1, Gaa, Gab2, Gabra2, Gabrp, Gabrr2, Gal3st3, Galns, Galnt18, Galntl6, Galp, Galr3, Gapdh, Garin2, Garin3, Garin4, Gatm, Gbgt1, Gbp2,
Gbp4, Gbp6, Gcg, Gcnt1, Gcnt7, Gdf15, Gdnf, Gfap, Gfy, Gga2, Gimap5, Gimd1, Gipc2, Gja8, Gjb4, Gjc2, Gkap1, Gkn1, Glb1l, Glmn, Glyctk, Cycs, Gnat1, Gnat3, Gne,
Gng4, Gnl3l, Gnpda1, Gnpnat1, Gns, Golga1, GOLGA8G, Golph3l, Golt1a, Gpam, Gpat2, Gpatch3, Gpatch4, Gpbar1, Gpnmb, Gpr119, Gpr15lg, Gpr162, Gpr17, Gpr171, Gpr176, Gpr18, Gpr20, Gpr21, Gpr22,
Gpr52, Gpr61, Gpr62, Gprin1, Gpsm2, Gpx6, Gpx8, Gramd1a, Gramd1b, Gramd1c, Gramd2a, GRAPL, Grb10, Grb7, Grep1, Grhl3, Grin2d, Grpel1, Grpel2, Gsdma, Gsdmc, Gsdme, Gsta5, Gstm1, Gstm3,
Gstp1, Gstt2, Gstt4, Gtf2h3, GTF2IRD2B, Gtsf1, Gtsf1l, Guca1b, Gyg1, GYPE, Gzma, Gzmb, H1f1, H2ab2, H2ac1, H2ac4, H2al3, H2az2, H2bc13, H2bc18, H4C15, Habp4, Hace1, Hacl2, Hamp,
Hapln4, Hars1, Has3, Haus2, Haus3, Haus5, Haus7, Havcr1, HBE1, Hbs1l, HCAR3, Hdac11, Hdac9, Hdgfl1, Heatr3, Heca, Hectd4, Hemgn, Hemk2, Hephl1, Herc4, Herc6, Hes3, Hes7, Hexim1,
Hgd, Hgh1, Hjv, Hmga1, Hmgb3, Hmgcl, Hmgcs2, Hmgxb4, Hmmr, Hnf1b, Hoxa1, Hoxb8, Hoxb9, Hoxc12, Hoxd13, Hrc, Hrnr, Hs1bp3, Hs3st1, Hsd11b1, Hsd17b13, Hsd3b1, Hsf2, Hsf5, HSFY1,
Hsp90b1, Hspa1b, Hspb2, Hspbap1, Htr5a, Hus1b, Iapp, Idh2, Idh3a, Idi1, Idi2, Ido2, Ier5l, Iffo2, Ifi211, Ifi35, Ifi44l, Ifih1, Ifit1bl2, Ifit3, Ifna7, Ifnb1, Ifnl2, Ift27, Ift70b,
Ift80, Igfals, Igfbp1, Igfbp3, Igip, Iho1, Ikzf2, Ikzf5, Il10, Il11ra1, Il12a, Il12rb2, Il13, Il17f, Il17rb, Il1r2, Il1rl1, Il1rl2, Il20, Il22, Il24, Il25, Il31, Il31ra, Il36a,
Il36rn, Il4ra, Il5, Il6, Immp1l, Impg2, Inava, Incenp, Ing3, Inhca, INS, Irak1bp1, Irak3, Irf1, Irgm1, Irs2, Isca1, Isl1, Itga10, Itga2b, Itgad, Itgb1, Itgb1bp2, Itgb3, Itgb8,
Itih3, Itln1, Itm2b, Iws1, Izumo1r, Jak3, Jakmip2, Jakmip3, Jmjd6, Jpt2, Jtb, Jun, Kat6a, Katnb1, Kbtbd11, Kbtbd12, Kcna6, Kcne5, Kcnf1, Kcng4, Kcnip1, Kcnip2, Kcnip3, Kcnj3, Kcnk16,
Kcnk18, Kcnk4, Kcnk5, Kcnk6, Kcnk9, Kcnma1, Kcnmb1, Kcnn1, Kcnn2, Kcnq4, Kcnrg, Kcns1, Kctd8, Kdg4, Kdm3b, KHDC1L, KIAA2012, Kif19a, Kif2b, Kiss1, Klhdc1, Klhdc7a, Klhl25, Klhl40, Klhl41,
Klk1, Klrb1, Klrc1, Klrk1, Kmo, Kplce, Kpna2, Krabd3, Krt16, Krt222, Krt24, Krt33a, Krt40, KRT6C, Krt73, Krt76, Krt79, Krt8, Krt80, Krtap1-4, KRTAP10-11, KRTAP13-3, Krtap16-1, Krtap26-1, Krtap29-1,
Krtap4-1, KRTAP4-12, KRTAP4-3, KRTAP4-5, KRTAP5-11, Krtap5-2, Ksr1, Kti12, Ky, Lad1, Lamb3, Lamc2, Laptm4b, Laptm5, Lcmt1, Lcmt2, Lcn9, Lcp2, Ldb3, Ldhd, Ldlrad3, Lefty1, Lekr1, Leo1, Lep,
Lgals1, Lgals12, Lgals3, Lgalsl, Lgi1, Lgsn, Lhfpl1, Lhfpl3, Lhx4, Lif, LILRB5, Lims2, Lin28a, Lin7c, Lix1l, Lman2l, Lmf2, Lmntd1, Lmntd2, Lmo3, Lmod1, Lmod2, Lmtk3, Lnpep, LOC102724652,
LOC107987479, LOC112694756, Lpar4, Lpin1, Lrch3, Lrif1, Lrig2, Lrrc18, Lrrc19, Lrrc25, Lrrc38, Lrrc3c, Lrrc43, Lrrc46, Lrrc52, Lrrc55, Lrrc57, Lrrc69, Lrrc74a, Lrrc74b, Lrrcc1, Lrrfip1, Lrrn4cl, Lrrtm3, Lrrtm4,
Lrtm1, Lrtm3, Lsm2, Lsmem1, Ltb4r2, Ltbp3, Ltk, Luc7l, Lum, Lvrn, Ly6e, LY6S, Ly96, Lyn, Lypla2, Lyplal1, Lyrm1, Lysmd4, Lyve1, LYZL2, Lzts1, Lzts2, Mab21l1, Macroh2a1, Maea,
Mafb, Magea10, Mageb2, Mageb5, Mageb6-ps, Mall, Mamdc2, Map3k12, Map3k15, Map3k9, Map4k2, Map4k5, Mapk11, Mapk8ip2, Mapkap1, Mapre2, Mapt, Marchf4, Marchf5, Masp2, Mast3, Mavs, Mblac1, Mbnl2, Mc3r,
Mcm7, Mcur1, Mecr, Med10, Med17, Med18, Med21, Med22, Med24, Med7, Megf11, Meis1, Meltf, Meox1, Metap2, Metrnl, Mettl23, Mfap1a, Mfng, Mfsd1, Mfsd11, Mgst2, Mical1, Mical2, Micu2,
Mindy2, Mindy4, Mipep, Mis18a, Mitd1, Mknk2, Mks1, Mlip, Mlxipl, Mmab, Mmel1, Mmp13, Mmp16, Mmp19, Mmp8, Mmp9, Mob3b, Mob4, Mok, Morn5, Mpg, Mpp2, Mpp4, Mprip, Mpv17,
Mpv17l, Mpz, Mpzl2, Mrap, Mrc1, Mrgpre, Mrgprx1, Mri1, Mrm1, Mro, Mroh1, Mroh2b, Mroh6, Mroh9, Mrpl11, Mrpl16, Mrpl20, Mrpl30, Mrpl40, Mrpl44, Mrpl9, Mrps15, Mrps18a, Mrps34, Mrps5,
Mrps7, Mrps9, Mrtfb, Ms4a10, MS4A6A, Ms4a7, Msantd5, Msh6, Mss51, Mst1r, Msto1, MT1X, Mterf4, Mtf2, Mtfr1, Mtmr1, Mtmr14, Mtnr1a, Mtnr1b, Mturn, Muc13, Muc16, Muc19, Muc20, Muc6,
Musk, Mustn1, Mvk, Mybpc1, Mybphl, Mycl, Mycn, Myct1, Myh1, Myh3, Myh7, Myl6b, Mylk, Mylk4, Mymk, Mymx, Myo18b, Myo5c, Myoc, Myod1, Myog, Myom2, Myom3, Myrfl, Myt1,
N4bp2l2, Naa15, Naa30, Naa60, Naglu, Nalcn, Nanos1, Nap1l1, Nap1l2, Nap1l3, Nap1l5, Natd1, Nav2, Ncaph2, Nccrp1, Ncoa3, Ndc1, Ndst4, Ndufaf3, Ndufaf5, Ndufaf8, Ndufb10, Ndufb11, Ndufs5, Ndufv3,
Necap1, Nectin1, Nedd1, Nefl, Nek1, Nek10, Nek11, Nek3, Neurod1, Neurod4, Neurod6, Nfam1, Nfkb2, Nfs1, Nfu1, Nfx1, Nfxl1, Nfyc, Ngly1, Nherf1, Nhlrc2, Nhlrc3, Nid2, Ninj1, Ninj2,
Nipal1, Nkain1, Nkg7, Nkpd1, Nkx1-2, Nln, Nlrp14, Nlrp2, NLRP2B, Nlrp4e, Nlrp9b, Nmd3, Nnt, Nod1, Nol6, Nostrin, Noto, Npb, Npepl1, Nphp1, Nphp4, Nphs2, Nploc4, Npm2, Npm3,
Nppb, Nppc, Npr2, Nprl2, Nps, Npsr1, NPY4R2, Npy5r, Nr4a3, Nrdc, Nrg4, Nrk, Nrros, Nrtn, Nsg2, Nt5m, Ntaq1, Ntn4, Ntrk3, Nts, Nudcd1, Nudcd2, Nudt11, Nudt15, Nudt16,
Nudt18, Nudt19, Numbl, Nup35, Nup42, Nup50, Nutf2, Nxf2, Nxn, Nxpe2, Nxt1, Oas1b, Oaz2, Obscn, Ocstamp, Ogfrl1, Ola1, Omg, Omp, Oosp1, Or10a2, Or10a3, Or10q1, Or11h4, OR13H1,
OR14A2, OR14C36, OR1A2, OR1I1, Or1j1, Or1n1, OR2A1, Or2a14, Or2a25, Or2ag2, OR2AK2, Or2b6, Or2d2, Or2h1, OR2T5, Or2t6, Or3a1, OR4A16, Or4b1, Or4c11, Or4c12, Or4c15, OR4C45, OR4C5, Or4d10,
Or4d11, Or4d2, Or4e1, Or4k15, Or4k2, Or4q3, OR4X2, Or51f1, OR52E6, OR52I1, Or52j3, Or52l1, Or52r1, Or56a4, Or56b1, Or56b2, OR56B4, Or5al1, Or5an1, Or5ap2, Or5b12, Or5b3, Or5d18, OR5H15, OR5K4,
Or5m11, Or5m3, OR5P2, OR5P3, OR5T2, OR5T3, Or5v1, Or6b3, Or6c1, Or6c6, Or6c68, Or6y1, OR7A17, OR7E24, OR7G1, OR7G2, Or8a1, Or8b12, Or8b8, Or8d1, OR8G5, OR8H3, Or8k3, OR8K5, OR8S1,
OR9H1, Or9k2, Or9q1, Orai2, Orc4, Osbpl3, Osbpl7, Osgepl1, Otud3, Otud6b, Otulinl, Ovch2, Ovgp1, Ovol3, Oxsm, Oxt, P2rx6, P2ry13, P2ry2, P4ha2, Pabir2, Pabpc4, Pabpc6, Pabpn1, Pabpn1l,
Pacrgl, Pagr1a, Palb2, Papola, Papolb, Pappa2, Pard3b, Parg, Parp1, Parva, Parvg, Pate1, Patj, Pbld1, Pbx2, Pcdh10, Pcdh12, Pcdh18, Pcdh8, Pcdha2, Pcdha4, Pcdhac1, Pcdhb4, Pcdhb5, Pck1,
Pclo, Pcmtd2, Pcp4, Pcsk2, Pcsk9, Pcyox1, Pde11a, Pde1a, Pde4c, Pde6g, Pde8b, Pdha2, Pdhx, Pdia2, Pdk3, Pdxdc1, Pdyn, Pdzd2, Peds1, Pex11a, Pex19, Pfas, Pgam2, Pgls, Pglyrp3,
Pgm2l1, Pgpep1l, Pgrmc2, Phex, Phf11, Phf8, Phkg2, Phlda1, Phldb3, Phtf1, Pi15, Pick1, Pif1, Pigh, Pigq, Pik3c2b, Pik3c2g, Pikfyve, Pipox, Pisd, Pja1, Pkd1l1, Pkd2l1, Pkd2l2, Pkhd1l1,
Pkn2, Pkp3, Pla2g15, Pla2g2a, Pla2g3, Plat, Plbd1, Plcb3, Plcb4, Plcd4, Plekhf1, Plekhg1, Plekhn1, Pllp, Pln, Plp2, Plpp7, Plscr1, Plvap, Plxna2, Plxnb3, Pm20d1, Pmpcb, Pnkd, Pnldc1,
Pnlip, Pnliprp1, Pnn, Pnpla7, Pof1b, Pogz, Pold1, Pold4, Poldip3, POLGARF, Poll, Poln, Polr1a, Rbp7, Polr2k, Pomt1, Potefam1, Pou5f2, Pou6f2, Ppdpf, Ppih, Ppil6, Ppm1d, Ppm1h, Ppp1r17,
PPP1R2B, PPP1R2C, Ppp2r2d, Ppp3ca, Ppt1, Praf2, PRAMEF7, Prap1, Prcd, Preb, Prelid1, Prelid2, Prepl, Prg2, Prickle1, Prkab2, Prkar1a, Prkar2a, Prkd2, Prl, Prlhr, Prmt7, Prpf18, Prpf40b, Prpf4b,
Prph2, Prpsap1, Prr32, Prr7, Prrt1b, Prrt2, Prrt4, Prrx2, Prss2, Prss23, Prss38, Prss48, Prss53, Psmb1, Psmb11, Psmb8, Psmd11, Psmd4, Psme2, Pspn, Ptcd3, Ptchd3, Ptcra, Ptgdr2, Pgf,
Pth1r, Ptk6, Ptp4a1, Ptpdc1, Ptpmt1, Ptpn6, Ptpn7, Ptpra, Ptprc, Ptprm, Ptpru, Pvalb, PWWP4, Pxdn, Pxmp2, Pycard, Pycr1, Pycr2, Pygm, Pyy, Pzp2, Qrfpr, Qtrt2, Rab17, Rab18,
Rab23, Rab33b, Rab34, Rab37, Rab3ip, Rab44, Rabac1, Rad51ap2, Radx, Raet1e, Ramp2, Rapgef3, Rapgef5, Rarres2, Rasd1, Rasgrf2, Rassf3, Rbks, Rbm20, Rbm24, Rbm42, RBMY1D, Rcan1, Rcan3, Rccd1,
Rcsd1, Rdh16, Rdh5, Rdh8, Rdx, Rec114, Reck, REG1A, Reg4, Rell2, Rep15, Retnlb, Rfesd, Rgs18, Rgs2, Rgs4, Rgs5, Rhbdl1, Rhod, Ribc2, Rims4, Rinl, Riok3, Ripk2, Ripor2,
Ripor3, Rnase1, Rnase10, Rnase13, RNASE7, Rnaseh2a, Rnd2, Rnf10, Rnf103, RNF113A, Rnf121, Rnf13, Rnf138, Rnf14, Rnf148, Rnf166, Rnf185, Rnf186, Rnf222, Rnf225, Rnf25, Rnf7, Rnpepl1, Romo1, Ropn1l,
Rpe65, Rpia, Rpl10l, Rpl29, Rpl35, Rpl36, Rpl7a, Rplp1, Rplp2, Rpp25l, Rprml, Rps6ka5, Rps6ka6, Rpusd3, Rrad, Rragd, Rrm2, Rrp15, Rrp7a, Rsad2, Rskr, Rsl1d1, Rsph14, Rsph6a, Rsph9,
Rsu1, Rtel1, Rtl8c, Rtn1, Rufy1, Rusf1, Ruvbl2, Rwdd1, Rxfp4, S100a1, S100a10, S100a13, S100a2, S100a5, S100a9, S100g, S1pr4, Sall4, Samd7, Samtor, Sap18, Sapcd2, Sardh, Sars1, Satl1,
Sbk1, Sbspon, Scaf1, Scamp2, Cd36, Scart1, Scel, SCGB2A1, Scgb3a2, Scimp, Scn3a, Scn3b, Scrib, Scrn1, Sct, Scube2, Sdcbp, Sdcbp2, Sdhc, Sdr42e1, Sec16b, Sec24d, Sema3a, Sema3c, Sema3d,
Sema3e, Sema4b, Senp1, Senp2, Senp5, Sepsecs, Septin11, Septin6, Serinc5, SERPINA1, SERPINA3, Serpina9, SERPINB1, Serpinb13, SERPINB3, Serpinb6a, Serpinb9, Serpine3, Sertm2, Sesn3, Sestd1, Aig1, Sf3a1, Sft2d1, Sft2d3,
SFTPA2, Sftpd, Sgk3, Sgms1, SGO2, Sgta, Sgtb, Sh2d3c, Sh2d4b, Sh2d6, Sh2d7, Sh3bgrl, Sh3gl3, Sh3kbp1, Shfl, Shisa4, Shisa5, Shmt2, Shoc1, Siglec15, Sipa1l3, Siral2, Sirpb1a, Sirt1, Skida1,
Sla2, Slain1, Slamf1, Slc10a2, Slc12a2, Slc12a6, Slc13a3, Slc15a4, Slc16a12, Slc16a5, Slc16a8, Slc17a2, Slc17a6, Slc17a9, Slc19a1, Slc1a6, Slc22a13, Slc22a2, SLC22A9, Slc23a1, Slc24a5, Slc25a21, Slc25a24, Slc25a31, Slc25a37,
Slc26a1, Slc26a3, Slc26a6, Slc28a2, Slc29a4, Slc30a6, Slc34a3, Slc35a5, Slc35d2, Slc36a3, Slc37a2, Slc38a1, Sat2, Slc39a4, Slc39a5, Slc44a4, Slc48a1, Slc49a3, Slc5a11, Slc5a12, Slc5a8, Slc6a13, Slc6a16, Slc6a18, Slc6a20b,
Slc6a9, Slc7a6os, Slc9a4, Slc9c1, SLC9C2, SLCO1A2, Slco2b1, SLCO6A1, SLFN12L, Slitrk6, Smad3, Smagp, Smarca1, Smarca2, Smc1b, Smco3, Smg9, Smim13, Smim14, Smim20, Smim29, Smim40, Smim44, Smim45, Smim46,
Smim5, Smim7, Smpd1, Smpd2, Smpd4, Snapc3, Snapc4, Sncaip, Snd1, Sned1, Snrnp25, Snrnp40, Snrnp70, Snrpa1, Snx11, Snx13, Snx32, Snx8, Soat1, Soat2, Sobp, Sod2, Sox1, Sox15, Sox5,
Sox6, Spaar, Spaca3, Spaca4, Spag11a, Sparc, Spata3, SPATA31F1, Spata6, SPDYE21, SPIN2B, Spink5, Spink6, Spink7, Spint2, Spint4, Spns1, Spo11, Spock2, Spop, Sppl2a, Spryd4, Spsb3, Spsb4, Srbd1,
Srcap, Sri, Srms, Srp68, Srp9, Srpk3, Srrm3, Srsf3, Sry, Ss18l2, Ssc5d, Ssr2, SSX4B, ST20-MTHFS, St3gal4, Stab1, Stac3, Stap1, Stard13, Stard6, Stat3, Steap4, Stk16, Stk25, Stk32a,
Stk36, Stk39, Stk4, Stmn4, Ston2, Strada, Strn4, Stx11, Stx12, Stx7, Stxbp5l, Styxl2, Sugp2, Sult1e1, Sult2a1, Sumf2, Supt5, Sv2a, Svip, Svopl, Svs3a, Swi5, Sycp3, Syn1, Sync,
Synrg, Syt15, Syt5, Sytl1, TAAR8, Taar9, Tacc3, Taco1, Tada2b, Taf6l, Tafazzin, Taldo1, Tank, Tapbp, Tapbpl, TAS2R1, TAS2R10, TAS2R14, TAS2R3, TAS2R41, Tbc1d15, Tbc1d19, Tbc1d24, Tbc1d30, Tbc1d7,
Tbc1d8, Tbc1d9b, Tbca, Tbp, Tbpl2, Tbx22, Tceal6, Tcf7l2, TCL1B, Tcn2, TCP10L, Tctn1, Tctn3, Tecpr2, Tecrl, Tekt4, Tekt5, Tent5b, Tepsin, Terb1, Tesk1, Tet3, Tex101, Tex13b, Tex22,
Tex261, Tex29, Tex44, Tex46, Tex51, Tfap2c, Tfap4, Tfb1m, Tfec, Tgfb1, Tgif1, TGIF2LY, Tgm1, Tgm4, Tgm5, Tgm6, Th, Thbs2, Thg1l, Thoc2, Thop1, Thrap3, Thumpd3, Tigd3, Timcc,
Timm17a, TIMM23B, Timp4, Tinagl1, Tinf2, Tlcd4, Tle7, Tlk2, Tlr9, Tlx1, Tm4sf4, Tm4sf5, Tm7sf3, Tmbim4, Tmco5a, Tmed3, Tmed4, Tmeff2, Tmem106c, Tmem109, Tmem123, Tmem129, Tmem150b, Tmem156, Tmem176a,
Tmem182, Tmem185a, Tmem204, Tmem214, Tmem215, Tmem218, Tmem221, Tmem232, Tmem240, Tmem248, Tmem252, Tmem255a, Tmem266, Tmem278, Tmem39b, Tmem45a, Tmem53, Tmem59l, Tmem63c, Tmem80, Tmem9, Tmem94, Tmem98, Tmprss4, Tmt1a,
TNFRSF10D, Tnfrsf17, Tnfsf15, Tnfsf8, Tnip2, Tnni1, Tnni3, Tnpo1, Tonsl, Tox4, Tpd52l2, Tpgs1, Tph2, Tpsg1, Tpte, Trappc2l, Trat1, Trem1, Trhde, Trim10, Trim24, Trim26, Trim39, Trim45, Trim5,
Trim50, TRIM6-TRIM34, Trim60, Trim61, Trim62, Trim63, Trim67, Trim68, Trim69, Triml1, Trip11, Trmt13, Trmu, Trp53inp1, Trp73, Trpv1, Trub2, Tsbp1, Tsc22d4, Tspan32, Tspear, Tspo2, Tssk3, Tstd1, Ttc12,
Ttc22, Ttc23l, Ttll1, Ttll6, Ttll7, Ttpal, Ttr, Tubal3, Tubb2a, Tubb4a, Tubgcp2, Tubgcp5, Tulp2, Tut1, Tvp23a, Twsg1, Txndc12, Txnrd1, Tyro3, U2af1, Uba2, Ubac1, Ubap1l, Ubash3b, Ube2k,
Ube2ql1, Ubl4b, Ubqlnl, Uchl1, Uchl3, Ucp3, Ugt3a2, Unc93a, Upp1, Uqcc1, Uqcc3, Uroc1, Usp19, Usp25, Usp43, Usp48, UTP14C, Utp20, Uxs1, Vat1, Vbp1, Vcan, Vcpkmt, Vdac2, Vegfd,
Vgll1, VN1R4, VN1R5, Vnn1, Vps16, Vps28, Vps33b, Vps51, Vps72, Vrk1, Vsnl1, Vstm5, Vsx2, Vwa1, Vwa5a, Vwa8, Vwc2l, Was, Washc3, Wbp1, Wbp2nl, Wdfy1, Wdr20, Wdr24, Wdr25,
Wdr27, Wdr4, Wdr44, Wdr47, Wdr76, Wdr93, Wee2, Wfikkn1, Whrn, Wipi1, Wnt10a, Wtap, Xiap, Xirp2, Xkr7, Xkr9, Xkrx, XNDC1N, Xpnpep1, Xrn2, Yars2, Yipf4, Yipf5, Yipf7, Ypel4,
Ywhaz, Zbed3, Zbtb10, Zbtb12, Zbtb22, Zc2hc1b, Zc3h13, Zc3h6, Zc3hav1l, Zcchc12, Zcchc17, Zdhhc13, Zdhhc19, Zfp106, Zfp112, Zfp142, Zfp2, Zfp202, Zfp212, Zfp217, Zfp260, Zfp263, Zfp277, Zfp319, Zfp329,
Zfp341, Zfp354a, Zfp37, Zfp511, Zfp526, Zfp551, Zfp580, Zfp661, Zfp750, Zfp775, Zfp82, Zfp879, Zfpm1, Zfyve19, Zglp1, Zkscan2, Zkscan4, Zkscan8, Zmynd10, ZNF226, ZNF23, ZNF233, ZNF25, ZNF274, ZNF280B,
ZNF34, ZNF395, ZNF429, ZNF519, ZNF558, ZNF561, ZNF566, ZNF582, ZNF644, ZNF648, ZNF688, ZNF724, ZNF780A, ZNF845, ZNF850, ZNF892, Znhit3, Zp2, Zp4-ps, Zranb1, Zranb3, Zswim1, Zswim2, Zup1

Gene set: TCF21
